Alveolitis, Extrinsic Allergic
Homo sapiens, Harmonizome dataset HuGE Navigator Gene-Phenotype Associations

Set type: phenotype
Association: gene-phenotype associations by automated GWAS curation
Measurement: genetic association by text-mining

Genes (23):
- HLA-DMA (major histocompatibility complex, class II, DM alpha)
- HLA-DMB (major histocompatibility complex, class II, DM beta)
- HLA-DPA1 (major histocompatibility complex, class II, DP alpha 1)
- HLA-DPB1 (major histocompatibility complex, class II, DP beta 1)
- HLA-DQA1 (major histocompatibility complex, class II, DQ alpha 1)
- HLA-DQB1 (major histocompatibility complex, class II, DQ beta 1)
- HLA-DRB1 (major histocompatibility complex, class II, DR beta 1)
- IFNG (interferon gamma)
- IL10 (interleukin 10)
- IL12A (interleukin 12A)
- IL1A (interleukin 1 alpha)
- IL1R1 (interleukin 1 receptor type 1)
- IL1RN (interleukin 1 receptor antagonist)
- IL2 (interleukin 2)
- IL4 (interleukin 4)
- IL4R (interleukin 4 receptor)
- IL6 (interleukin 6)
- PDCD1 (programmed cell death 1)
- PSMB8 (proteasome 20S subunit beta 8)
- PSMB9 (proteasome 20S subunit beta 9)
- TAP1 (transporter 1, ATP binding cassette subfamily B member)
- TGFB1 (transforming growth factor beta 1)
- TNF (tumor necrosis factor)
